Organism: Homo sapiens
Source: MSigDB 2026.2.Hs, Human Phenotype Ontology

Members (6):
- DCLRE1C (DNA cross-link repair 1C)
- FOXN1 (forkhead box N1)
- ITPR3 (inositol 1,4,5-trisphosphate receptor type 3)
- POLD3 (DNA polymerase delta 3, accessory subunit)
- RAG1 (recombination activating 1)
- RAG2 (recombination activating 2)

Set: HP_ABNORMAL_TCR_REPERTOIRE
Abnormal TCR repertoire. Abnormal distribution of the TCR repertoire expressed on T cells. This usually means oligoclonality (fewer TCR clonotypes compared to a healthy age-matched control) or monoclonality (one dominant TCR clone detected). This may be measured through different methods depending on the lab, but commonly include TCR spectratyping or TCRB CDR3 sequencing. []
Exact source: HP:0025845
